Compound: WAY-605471
Species: Homo sapiens
Database: Probes & Drugs

Targets (15):
- ALDH1A1 (aldehyde dehydrogenase 1 family member A1): biochemical pActivity 4.5
- PHKA2 (phosphorylase kinase regulatory subunit alpha 2): biochemical pActivity 5.0
- MEN1 (menin 1): biochemical pActivity 4.95
- RORC (RAR related orphan receptor C): biochemical pActivity 6.8
- MAPT (microtubule associated protein tau): biochemical pActivity 4.68
- NFKB2 (nuclear factor kappa B subunit 2): biochemical pActivity 6.02
- RAB9A (RAB9A, member RAS oncogene family): biochemical pActivity 6.25
- PKM (pyruvate kinase M1/2): biochemical pActivity 4.7
- SMN1 (survival of motor neuron 1, telomeric): biochemical pActivity 5.2
- NFKB1 (nuclear factor kappa B subunit 1): biochemical pActivity 6.02
- STAT1 (signal transducer and activator of transcription 1): cellular pActivity 6.63
- HPGD (15-hydroxyprostaglandin dehydrogenase): biochemical pActivity 4.5
- NPC1 (NPC intracellular cholesterol transporter 1): biochemical pActivity 6.2
- RELA (RELA proto-oncogene, NF-kB subunit): biochemical pActivity 6.02
- KMT2A (lysine methyltransferase 2A): biochemical pActivity 4.95
